Organism: Homo sapiens
Source: Gene Ontology annotations
Aspect: biological process
Evidence codes: IEA electronic annotation; ISS sequence or structural similarity

Genes annotated directly (7):
- CDH17 (cadherin 17): involved in, IEA
- IL21 (interleukin 21): involved in, ISS; IEA
- IL6 (interleukin 6): involved in, ISS
- IRF8 (interferon regulatory factor 8): involved in, IEA
- PHF14 (PHD finger protein 14): involved in, ISS; IEA
- POU2AF1 (POU class 2 homeobox associating factor 1): involved in, ISS; IEA
- SPI1 (Spi-1 proto-oncogene): involved in, IEA

GO term: germinal center B cell differentiation
The process in which a B cell in the spleen acquires the specialized features of a germinal center B cell. Germinal center B cells are rapidly cycling B cells which have downregulated IgD expression and exhibit high levels of binding by peanut agglutinin (PNA).
Identifier: GO:0002314
Synonyms: germinal center B lymphocyte differentiation; germinal center B-cell differentiation; germinal center B-lymphocyte differentiation
Parent terms: is a mature B cell differentiation involved in immune response
